HSF2 (heat shock transcription factor 2)
Homo sapiens, ChEA3 tissue library, upper GI

Content: genes co-expressed with the factor in samples of this tissue

Co-expressed genes (300):
DND1, SIRT4, LSM3P5, MTND2P18, RPS23P9, MTND2P22, FRG1CP, HNRNPA1P67, RP11-350E12.5, KDM4D, CTAGE15, DPP4, ACY3, CSRNP2, PNRC1, VAV1, TRIM45, RBFOX1, EXOC5, TMEM163, UMPS, PDIA4, AKAP17A, AC083873.4, RPL36AP26,
RPL17P22, RNF39, GALNT4, ARHGAP18, VAX1, PRR23C, PRPS1, GOLT1B, SSBP1, RPL31P61, GDAP1L1, SSX1, OXTR, CACNA1F, QTRT1, CTAGE4, RP11-542C16.2, RSBN1L, LSM1, DNAL4, NACA2, KCNG4, FAR2P3, RP11-481E4.1, AC010287.1,
MYLK3, EXOG, PAFAH1B3, MAPKAPK5, KIAA1143, ZSCAN2, NBN, GPR20, RPL9P8, EIF5AL1, LIN7B, DACH1, ANGPTL3, TMCO5B, LRP11, RP3-520B18.1, RP11-29O13.1, PLAAT1, MEX3A, RP5-827C21.1, UPF3AP3, GABRA4, AC141586.5, RP11-369G6.2, CADM2,
ORMDL3, SNX8, FBH1, RPS21, RP4-778K6.1, NUP155, FYRD1, NACA4P, ATXN1, CCDC77, SRRT, AC007906.1, FAXC, MTND4LP5, HNRNPLL, PSMD12, OGA, PPP1R3B, PCYT1B, CYP21A1P, RP11-159H3.1, ATP5MG, TARM1, SNX15, PGBD2,
CYTH2, UQCRH, CGNL1, KANK3, RP11-12A20.6, CTD-2568A17.1, KRIT1, BPTF, C1GALT1, SNRPD2, LGSN, GALM, RNF113A, RNF170, ENSA, STMN1, SERPING1, PDS5B, RP11-435I10.4, ZFP42, BLOC1S1, YAF2, ZNF136, GRK2, GOLGA5,
GKAP1, GRM3, ZCWPW2, ADRA1A, PCDH17, SNX10, PLVAP, MAGEB3, DDX39A, AC002310.17, NDUFC2, LGI1, AC006042.8, MOBP, CNR2, NRDE2, PTK7, ST6GALNAC3, RP11-582E3.4, HIVEP1, SHISA5, APOBEC3C, RP11-351E7.2, PDP2, SEC11C,
NDUFB4, AC091492.2, SAP18, LETMD1, ETF1P2, ATP6V1C2, MMADHC, IMPACT, ATP5F1AP10, SERBP1P3, PCDHB12, RSRP1, RP11-142L4.3, COP1P1, HMGA1P3, KCTD9P5, RPL23AP91, MYO5BP3, RPL12P24, TEFM, SS18, KLF3P1, RP11-167N24.3, STRN3, GNG2,
ZNF548, AC023491.2, RP11-463J7.3, CLIC2, PIMREG, MRPS33, RNF187, RPSAP53, PICK1, KAT6B, RBM20, RPL13P6, SH2D7, CD3G, RP11-564A8.4, SERTAD4, RP11-1152B5.1, ZDHHC20P3, RP11-20O24.4, MRPL47, MT-ND4L, RPL14, RP11-471J7.1, RPS26P4, KIF5B,
RP11-681H10.1, RPL17P41, NUDT10, DIRAS2, STRADA, RPL17P2, TMX4, RP11-365D23.2, P2RX2, RP4-706A16.3, RSRC2, MTRNR2L7, ATAD5, ST6GALNAC4P1, KIF6, VN1R74P, TTC14, CTD-2265D6.2, GTF2A2, PTGES3L, NUFIP1P1, MAGOHB, OR51E2, C18orf54, COPS9,
TDRP, TMED1, RP11-485M7.1, ASZ1, RP4-669P10.19, AC005307.3, RP11-478C6.2, AC079807.1, RP11-466H18.1, VPS35P1, NEFH, BIN3, ZIK1, DMAC1, ING3, COX18, CD19, LSM4, CRIPTO3, GRAMD1A, TRPM8, KCNIP3, DLX6, NIPSNAP1, PDLIM7,
ALKBH1, PSMD5, RPS24P13, RPLP0P2, NGDN, RP1-228H13.2, GNAI2, RPS24, CCNH, OCIAD1, RPL23, EIF3H, FAM90A2P, MTA3, RP11-50D9.1, COX6B1, NAALADL2, ZNF185, C7orf25, E2F5, IFT22, UPF3A, SMC4, RPS28, RP11-157L3.11,
RP11-1109M24.13, PIN4, CRLF3, SRP19, CPAP, CD99, FUNDC1, DLG2, AC013267.1, GAS1, SGSM1, TATDN3, RP11-722G7.1, MTPAP, MICOS10, LUZP4P1, RP11-130L8.3, PRSS55, ZNF784, NR1I3, AC098824.6, RAC1P5, CTD-2339M3.1, PTCD1, CLIP3
